RBX1 (Homo sapiens): relations recorded in MSigDB transcription factor motif sets

RBX1 has its expression controlled by CUX1; IL10; MEIS1; NHLH1; NR3C1; SP1; SREBF1; TGIF1.